Organism: Homo sapiens
Source: Enrichr library Rare Diseases AutoRIF Gene Lists
Set type: genes associated with a disease
Resource: https://amp.pharm.mssm.edu/geneshot/

Genes (11):
EPS15L1 FGFR1 DLX5 SEM1 NPL DYNC1LI1 DYNC1I1 DLX6 TP63 FZD8 WNT10B

Gene set: Split hand split foot malformation autosomal recessive
